Organism: Homo sapiens
Source: Rat Genome Database disease ontology annotations
Evidence codes: EXP inferred from experiment; IAGP association of genotype and phenotype

Genes annotated directly (1):
- SNORD118 (small nucleolar RNA, C/D box 118): EXP from CTD; IAGP from OMIM

Disease: Labrune Syndrome
Identifier: DOID:9003124
Synonyms: LCC; leukoencephalopathy, brain calcifications and cysts; LEUKOENCEPHALOPATHY WITH CALCIFICATIONS AND CYSTS; SNORD118-RELATED DISORDERS
Parent terms: is a calcinosis; is a Leukoencephalopathies; is a Central Nervous System Cysts
